Organism: Bos taurus
Source: Gene Ontology annotations
Aspect: molecular function
Evidence codes: IEA electronic annotation

Genes annotated directly (1):
- CSF1R: enables, IEA

GO term: macrophage colony-stimulating factor receptor activity
Combining with macrophage colony-stimulating factor (M-CSF) receptor ligand and transmitting the signal from one side of the membrane to the other to initiate a change in cell activity by catalysis of the reaction: ATP + a protein-L-tyrosine = ADP + a protein-L-tyrosine phosphate.
Identifier: GO:0005011
Synonyms: M-CSF receptor activity; macrophage colony stimulating factor receptor activity
Parent terms: is a transmembrane receptor protein tyrosine kinase activity
